# negative regulation of hydrogen peroxide-induced cell death (GO:1903206)

Organism: Mus musculus
Source: miEAA, GO Annotations mature

microRNAs (2):
- mmu-miR-17-3p
- mmu-miR-92a-3p
